Organism: Sus scrofa
Source: Gene Ontology annotations
Aspect: biological process
Evidence codes: IEA electronic annotation

Genes annotated directly (2):
- CALCR (calcitonin receptor): involved in, IEA
- RAMP1 (receptor activity modifying protein 1): involved in, IEA

GO term: amylin receptor 1 signaling pathway
The series of molecular signals initiated by an extracellular amylin, or another ligand, combining with an amylin receptor 1 (AMY1), a G protein-coupled receptor complex, on the surface of the target cell. Other ligands that have been shown to initiate the AMY1 signaling pathway include the calcitonin related peptide (CGRP) and adrenomedullin (AM/ADM).
Identifier: GO:0150059
Synonyms: AMY1 signaling pathway
Parent terms: is a amylin receptor signaling pathway
